Organism: Mus musculus
Source: Enrichr library ESCAPE
Set type: gene sets from embryonic stem cell studies: binding targets, perturbation responses, interactions and screen hits
Resource: http://www.maayanlab.net/ESCAPE/

Up-regulated or higher (324):
Pla2g4e, Tfec, Oog1, Grm5, Tmem252, Pla2g12b, 3110006O06Rik, 0610005C13Rik, Clca1, Mdga1, Acox2, Slc5a1, Zbtb33, Zfp998, Nlrx1, Tmem63c, Vwce, Sh3glb1, Stox1, 4930502E09Rik, Gpx6, Slc44a1, 4933407I05Rik, BC032203, Nkx2-2,
Tmprss5, Zbtb46, Obox6, Wdr64, Dnase1, 2310065F04Rik, H1f3, Srrm4, Art4, LOC432488, Il31, Plpp3, S100g, Gm11696, Defb30, 1700003E16Rik, Gask1b, Nostrin, 5830409B07Rik, C1qa, C530005A16Rik, Epm2a, Baat, Yipf7, Trim52,
Gm10549, Adgrb3, Mtarc1, Sgca, Ankrd9, Foxl2, Esrrb, LOC433524, Treml4, Psmb11, Ces2e, Slc34a3, Gm5919, Ifna16, 1700019M22Rik, Or4c124, Spag6, Lonrf2, Colec11, C2cd4c, Cfap157, Neurod5, Dnah9, Prss46, Vwa5b1,
9630013K17Rik, Myot, 9230117E06Rik, Arhgap6, Sgms2, Elk3, 1700100L14Rik, Mpp4, Mt4, 4933432G23Rik, Gcm2, Spx, Slc5a4a, Slc5a8, Tmem52, Tns4, Sypl2, Adamts7, Magec2, Rtkn, Neb, Samt4, Lkaaear1, Zfp750, Cep83os,
Wdr17, Cbln2, Hoxd9, Clca4a, Pglyrp2, Pgr15l, Hspb7, Nkx6-3, Serpinb1b, Inhbb, Tmprss6, Nrxn1, Fcer2a, Ttll10, Or2r3, Actg-ps1, 1200016E24RIK, Dhh, Csf3r, BC051142, Klk1b4, Or2ag2b, Khsrp, Hnmt, Pou4f3,
Hgd, Cpz, Dync1i1, Rflna, Fmn2, Cdhr5, Gm13016, Cubn, Akr1c14, Nxf2, Klb, Apobec2, 1700039O17Rik, Ptprb, Ptprv, Isx, C4a, Rpl10a-ps2, Hkdc1, Ccdc190, Adamts5, Adamts1, Lhx1, Ptcra, Fbp1, Or2y10,
Apol8, Gcnt3, 4732416N19Rik, Usp17la, BC016579, Galns, AI317395, Syne1, Stac, AY761184, Kif27, Or4p8, Crygb, Cpb1, Gimap7, Slco2b1, Vgll1, Cd200r2, Afap1l2, 1700101G07RIK, Rnf133, Neurog2, Or4q3, Ccr6, Stpg1,
4931440P22Rik, D630039A03Rik, Klhl6, Ankub1, Pierce1, AI646023, Mansc4, Srgn, E130120C16Rik, Nectin4, Slc35f4, Dennd6a, Pdgfc, Tm9sf5, Ugt2b38, Dok5, Sh3tc2, Nherf4, Meox2, BC039966, Fasl, Or7e166, 4930515G13Rik, Kl, Frem3,
Adam4, Gata6, Dkk1, LOC640739, Trpm6, Dynlt5, Tmprss7, Tnp2, Morc2b, Anks1b, Nog, Gm4983, Plet1, Fancd2, Parvb, Cplx4, 1700003I16Rik, Gm10283, Tnfaip6, Ms4a10, Gm5142, Ltb4r2, Them5, Akr1b7, Gm6999,
Insm1, Or8b1, Amy2b, Mfsd12, Opn4, Cnga3, Hsd17b3, Scgn, 6430503K07Rik, Adgrd1, BC037703, Apod, Calcb, Gatd3a, Papolb, Mfsd2b, Mcc, Spesp1, Cfap206, Nxpe3, Aff2, Gpr21, Hbb-bh1, Mesd, Tmem171,
Abcb11, Hhip, W77162, Fgf10, Tshb, Klk1b8, Slco1b2, Foxa2, Kif13b, Ceacam5, Txlnb, Adipoq, Cyp2w1, Zim1, Sash3, Gm807, Duox1, Prm2, 5830433I10Rik, Lrig2, E030013I19Rik, Robo3, Plekhg6, Oas1h, Alox12e,
Spata31d1e, 4933438K21Rik, Or52n4b, Dmrta2, Wnt3a, Pmfbp1, Zg16, Or10h28, Mfrp, Zfp9, Boc, Tff3, Scn2b, Dntt, Kcna6, Klhdc1, Mlana, Gm1322, Lrfn2, Krtap4-16, Akap3, Or4x13, C230040D14, Pm20d1, Or4c105,
BC049352, Kcnj11, Nr4a3, 9030624G23Rik, Slc25a2, Ermap, Tmc5, Il17f, Sox17, 4933421I07Rik, Hmcn2, Ssxb1, Dlx1as, Sox7, Adh6a, Tcim, Aebp2, Cd209b, Ube2w, Insc, Stk4, Prdm6, 5930403L14Rik

Down-regulated or lower (196):
1700010I14Rik, 1700011B04Rik, 1700012E03Rik, 1700022F17Rik, 1700046C09Rik, 1700108N06Rik, 1810053B23Rik, 2810047J09Rik, 4930426D05Rik, 4930429H19Rik, 4930532I03Rik, 4930535I16Rik, 4930579C12Rik, 4931430N09Rik, 4932416J16Rik, 6330444E15Rik, 9930038K12RIK, A330058E17Rik, A930015D03Rik, Acp3, Acss3, Adam29, Alas2, Alppl2, Aqp7,
Arhgap18, Avpr1a, B230214O09Rik, B3gat2, Barx2, BC049715, Bcl11b, C79119, Cacnb2, Cacng1, Cadm3, Ccl7, Cd5, Cd8a, Cdh26, Cdk5r2, Cend1, Chdh, Cimap1c, Clec2l, Col24a1, Crebrf, Cyp26a1, Cyp2b23, D130079A08Rik,
D830016K09Rik, Dlx6, Dpp6, Dsc2, Dsg1b, E2f7, E330016L19Rik, E330034G19Rik, Eif2c5l, Erap1, Fam170b, Fat4, Fbxo11, Fgf5, Fhad1, Foxc1, Frmd4b, Frmd7, G930045G22Rik, Gabrr1, Galnt17, Gbp2, Gbp2b, Gbp3, Gdnf,
Ggt7, Gipr, Glt28d2, Glyat, Gsc, Ngb, H2-M10.1, Hdc, Hoxb8, Hoxc12, Hoxc4, Hs3st4, Hs6st3, Ifld5, Ifnb1, Igkv1-131, Ikzf2, Il24, Iqank1, Irf1, Irgm2, Itga1, Jph1, Kcnq1ot1, Kctd12b,
Krt73, Krtap19-3, Lmtk2, LOC546296, LOC665276, Lrriq1, Lsamp, Mab21l4, Magea9, Mdfic2, Milr1, Mir670hg, Mmp16, Moxd2, Ms4a14, Ms4a2, Ms4a4d, mt-Nd6, Myef2, Myo15a, Naalad2, Naip5, Nfkbiz, Nlrp1c-ps, Nppc,
Oprk1, Or10aa1, Or12e7, Or14a260, Or52r1c, Or5g25, Or6p1, Otx2os1, Pabpn1l, Pcdh17, Pcdh18, Pde5a, Pgpep1l, Pparg, Pramel3a, Pramel52-ps, Rax, Prl2c3, Prokr1, Psg19, Psmb8, Ptpre, Ptpru, Rab19, Rab36,
Rabgap1l, Rfpl4, Rnf151, Rnf182, Rtp4, Samsn1, Sgcz, Sh3rf2, Shc3, Siglech, Slc18a3, Slc25a21, Slc28a2, Slc9a9, Slitrk3, Smc2os, Snn, Snord3a, Sox30, Sphkap, Spmip11, Spmip9, Ssty1, Ssxb2, Stmn4,
Svopl, TCRA-V8, Tex18, Tmem178, Tmem178b, Tmem74, Tnfaip8l3, Trabd2b, Trav3-3, Trim43b, Trp63, Trpc6, Ube2ql1, Uggt2, Vmn2r63, Vwa3b, Wfdc1, Xist, Zfp521, Zfp608, Zic5

Gene set: FEM1B-19796622
Study: PMID:19796622
